Organism: Homo sapiens
Source: ChEA3, ARCHS4 co-expression library
Content: the 300 genes whose expression follows the factor's most closely across public RNA-seq samples

Co-expressed genes (300):
SOCS2, LPAR6, SOCS2P1, ENAM, GAB1, GFRA4, PLEKHG1, ERG, KCNN3, FZD3, BCL6B, OGFR, DNM2, CYYR1, RHOJ, CYBA, VPREB3, ESAM, TUBA1A, EFHD2, U2AF2, USP17L18, GRK2, NREP, SCHIP1,
RGS16, JCHAIN, STAT6, SSBP2, ECSCR, EHBP1L1, ARAP1, ZBTB7B, CSK, TCIRG1, SUN2, GRK6, MAGED4B, ARHGEF1, HCLS1, TLE5, MAGED1, ZNF608, PPP6R1, MYO9B, TSPAN3, SBNO2, ANXA11, CD200, DCAKD,
TCF4, SH3BP1, TMC6, UPF1, GNB2, ITGB2, HNRNPL, CDH5, TMEM259, TSC22D1, SUPT6H, ADGRE5, INPPL1, PBX2, NBDY, VASP, ATXN7L3, FXYD6, ISY1-RAB43, NPAS3, LCP1, DCAF15, PSMC1P3, RPS6KA1, JADE2,
GET1, ARHGAP4, JAM2, CORO1A, CSNK1G2, HLA-A, SLC6A6, CRMP1, JAM3, XPO6, ARFGAP1, PON2, TIE1, SNRNP70, ZNF22, MAP1B, GMIP, ANAPC2, HIRAP1, NADK, SBF1, FMNL1, TYK2, SMAP2, IRAK1,
BAG6, SEPTIN9, GPM6B, DAZAP1, FNBP1L, ARRB2, ROBO4, RASSF5, CSRP2, IMPDH1, RPS6KA4, CALCRL, DUS1L, CD34, PLEKHM2, ARHGAP30, GPSM3, SMARCD2, NBEAL2, HIRA, DENND4B, ARHGAP45, EEF1D, SMCR8, ABCA7,
MINK1, RPL12, RPL23AP42, SLC16A3, TUBB2B, MLLT11, NOP9, CAPN15, CHMP4B, MGAT1, MCL1, KCNAB2, ELF4, BMPR1B, CORO1B, CEBPB, ABHD17A, WSB1, PPP1R9B, CD53, CDH2, IGF2R, LENG8, AP5B1, ZNF532,
CYTH1, MARK2, PCDHB2, CNN3, PKN1, PRRC2A, MLLT6, NR2E1, TNFRSF1B, DEF6, LASP1, PRPF19, STK10, KLF13, PRKCSH, RAB6D, PPP1R12C, WAS, KDM5C, CENPB, FGR, NACC1, LCP2, MAFK, PTPRC,
HDAC1, IL10RA, APH1A, PLCB2, DOCK2, TSPAN18, REXO1, SART1, RNF166, IL4R, LSP1, MAGED4, FLII, FBRS, SANBR, RAB35, PHF19, PDE6D, MAGED2, ACIN1, APBB2, CHD7, ADGRL4, PITPNM1, PTK2B,
RIN3, OR8R1P, ADAM8, KLRF2, NUP210, LIX1, RCN2, INO80E, NELFB, GSTA4, SDF4, TNFRSF14, MOGS, VEPH1, RFX4, ZNF787, RAC2, PTPN6, SMG5, RAB5C, F2RL3, ARHGDIA, ZNF521, KLF16, PAIP2,
BMP6, MYO1F, TAP2, TLN1, DNTT, MTND4P30, IFT81, NFKB2, RXRA, ZNF610, AKNA, CMTR1, CYTH4, MTRNR2L12, PIK3CD, PNMA1, CLASRP, CTDSP1, ZDHHC18, PICALM, ZNF865, SOX11, CLCN7, LRP10, CTNNA2,
CCDC148, TMSB15A, ZNF462, AKT1, LINC00674, INTS1, GIGYF1, UNC93B1, FGD5, TRABD, TBC1D10C, VPS45, EVI2B, HNRNPUL1, HCK, TM4SF18, PNPLA6, RUFY3, WDR81, TYROBP, SH3GLB2, HNRNPDL, NCF2, EMB, DPYSL5,
LINC02210, FEZ1, EML3, PCNX3, DGKZ, ARHGEF18, SLC38A10, PCYT1B, GCN1, CD7, NUCB1, NKAIN3, ITPK1, IKZF1, ZNF598, GPR137C, SOX7, ESYT1, MYO1G, BAZ2B, RAB33B, STARD3NL, IRX1, ARHGEF11, SHE

Transcription factor: SMAD1 (SMAD family member 1)
